Organism: Mus musculus
Source: MSigDB 2026.2.Mm, GO biological process

Members (460):
Tymp, Itga1, Ear6, Serpine1, Cxcl5, Il16, Nbl1, Ccr8, Lpar1, Ager, Sema3f, Ntf3, Prkcd, Defb3, Gas6, Ccl8, Nox1, Cxcl13, Csf3r, Rtn4r, Fgf7, Hmgb1, Ccn3, Fgf10, Wnt3a,
Lyst, Dusp3, Stx3, Efnb2, Ntn1, Fpr2, Anxa1, Ear1, Pdgfra, Itgb3, Ptpro, Tgfb2, Wasl, Flt1, Ackr2, Sema4a, Crk, Bcar1, Cx3cl1, Il1b, Trpv4, C3ar1, Cyp19a1, Ccr3, Swap70,
S1pr1, Eng, Fgfr1, Cxcl14, Hmgb2, Tnfsf11, Adam8, Nrg3, Srp54a, Prex1, Coro1a, Agr2, Slamf9, Prkd2, Sema5b, Wnt7b, Cxcl12, C5ar2, Edn3, Epha7, Robo3, Artn, Itga2, Sema6d, Myo9b,
Fpr1, Stap1, Cxcr1, Megf8, Lbp, Ptafr, Wnk1, Stx4a, Angpt1, Ntrk3, Sema6a, Ccl26, Plcb2, Dapk2, Cxcl10, Il17ra, Sell, Kif21a, Ppbp, Ccl2, Ccl12, Tpbg, Fer, Sema4c, Elmo1,
Fgf16, Dnm1l, Rin3, Creb3, Il23a, Akt2, Plxnb3, Ccl22, Csf1, Hgf, Vegfc, Hbegf, Epha2, Sema4b, Rho, F7, Alox5, Mapk3, Sema3d, Edn1, Scrib, Agtr1b, Trpm2, Cxcr4, Opn4,
Mcu, Il12a, Smad3, Smoc2, Tirap, Spp1, Ccr6, Sema5a, Mmp2, S100a4, Rhoa, Cmklr1, Ednrb, Ifng, Nup85, Cysltr1, Cxcl3, Fpr3, Nova2, Rac3, Igfals, Defb33, Hrg, Rac1, Sema6b,
Fgf8, Ryk, Calr, Kit, Dpp4, Slit2, Fn1, Gab1, Ccn1, Ackr4, Tmsb4x, Apoa1, Plekhg5, Pgf, Jaml, Retnlg, Thbs4, Edn2, F3, Lyn, Ptpn2, Rab13, Klrk1, Cklf, Xcr1,
Ccr9, Slc37a4, Msmp, C3, Ythdf1, Adgra2, Ptk2, Fgf18, Cnr2, Egr3, Ccr4, Adam10, Sema4d, Cxcl9, Cxcl1, Ear14, Ccl28, Itga9, Sema3e, Coro1b, Gbf1, Pde4d, Ninj1, Bst1, Dock2,
Mmp28, Lef1, Hspb1, Ccr7, Creb1, Tmem102, Trem3, Tnfsf14, Ccrl2, Tubb2b, Plxna3, Cxadr, Chga, Fcer1g, Notch1, Trem1, Gpr183, Fgf4, Ccl3, Sema3b, Tnfsf18, Hc, Pip5k1a, Elmo2, S100a14,
Arrb2, Ccr1, Dock4, Cxcl2, Fezf2, Lgr4, AI182371, Amot, Rnase2b, Sema7a, Flrt2, Lsp1, Il17rc, Dysf, Parva, Mpp1, Ccr2, Gstp1, Agrn, Cyp7b1, Plec, Trpm4, Dpep1, Cxcr2, Trem2,
Fes, Clxn, Ednra, Sema6c, P2rx4, Ano6, Gna14, Pik3c2g, Efna5, Mospd2, Nckap1l, Cx3cr1, Sema3c, Ptgdr2, Mtus1, Prkd1, Agtr1a, Gpr18, Bsg, Nr4a1, Cyrib, Maco1, Cxcr6, Stk39, Nedd9,
Ppia, Robo1, Camk1d, S100a8, Slc12a2, Tbr1, Bmp4, Padi2, Vcam1, Ccl17, Pdgfd, Sema3g, Tiam1, Cxcl15, Hoxb9, Ripor2, Ccl9, Defb4, Fgf1, Itgb2l, Perp, Pf4, Crkl, Hdac6, Nrp2,
Il17b, Alkbh1, Il4, Cxcl16, Mst1, Ccl11, Aif1, F2rl1, Nrp1, Flrt3, Colec10, Mstn, Abcc1, Myo1f, Grem1, Ptk2b, Defb25, Itgam, Nod2, Ccl27a, Mmp9, Cxcl17, Gstp2, Ppib, Rpl13a,
Atoh7, P2ry12, Ccl5, S100a7a, Pdgfrb, Usp14, Pou4f2, Sema4f, Coro1c, Sema3a, Ccl24, Sucnr1, Mdk, Arhgef16, Zfp580, Ccl21b, Gpr35, Shh, Casr, Defb14, Oxsr1, Ccl20, Gpr25, Jam3, Unc5c,
App, Prok2, Calca, Slamf1, Fgf2, Slc8b1, Dscam, Kdr, Enpp2, Mif, Ccl1, Ppm1f, Rac2, Arhgef5, Nrg1, Ctsg, St6gal1, Defb7, Vegfa, Ccl6, Sema4g, Xcl1, Cxcr3, Or10j5, Snai2,
Tafa4, Ackr3, Gm5849, Tnfaip6, Slit3, Ccl21a, S100a9, Csf1r, Bmpr2, C1qbp, Cttn, Defb6, Vegfb, Dusp1, Robo2, Ccr10, Rps19, Ccl7, Plxna4, Rtn4rl1, Tgfb1, Lgmn, Syk, Cdh13, Slamf8,
Ccl25, Sbds, Ptprj, Ear10, Akirin1, Scg2, Prkcq, Ccr1l1, Pikfyve, Pik3ca, Bin2, Ccl19, Blvra, Ccl4, Mapk1, Vav3, Elmo3, Cxcr5, Adam17, Mycbp2, Hsd3b7, Ch25h, Pdgfa, Fcgr3, Lrp2,
Il34, Prkca, Defb5, Spi1, Pde4b, Angpt2, Pla2g7, Gpr15lg, Rarres2, Ccr5, C5ar1, Wnt5a, Lox, Lrp1, Itgav, Itgb2, Tsc2, Vegfd, Saa3, Cd74, Lgals3, Ephb1, Rhog, Wnt3, Defb8,
Thbs1, Vav1, Gpsm3, Ptn, Met, Ear2, Slit1, Ffar2, Ptgr1, Pdgfb

Gene list: GOBP_TAXIS
taxis
Exact source: GO:0042330
